Organism: Homo sapiens
Source: Alliance of Genome Resources disease annotations
Evidence codes: IAGP association of genotype and phenotype; IEA electronic annotation

Associated genes (4):
- CDKN1B (cyclin dependent kinase inhibitor 1B): implicated via orthology, IEA based on Cdkn1b (Rno)
- GHRL (ghrelin and obestatin prepropeptide): marker via orthology, IEA based on Ghrl (Rno)
- GHSR (growth hormone secretagogue receptor): marker via orthology, IEA based on Ghsr (Rno)
- MAX (MYC associated transcriptional regulator X): implicated, IAGP

Further genes annotated to more specific terms (4):
FGF2 MEN1 PRLR RET

Disease: multiple endocrine neoplasia
A syndrome that is characterized by tumors in at least two endocrine glands.
Identifier: DOID:3125
Synonyms: ENDOCRINE NEOPLASIA; familial endocrine adenomatoses; familial endocrine adenomatosis; multiple endocrine adenomatoses; multiple endocrine adenomatosis; multiple endocrine adenopathies
Parent terms: is a Multiple Primary Neoplasms; is a Hereditary Neoplastic Syndromes; is a Endocrine Gland Neoplasms
Child terms with annotated genes: multiple endocrine neoplasia type 2A (2); multiple endocrine neoplasia type 4 (1); multiple endocrine neoplasia type 2B (1); multiple endocrine neoplasia type 1 (2)
